# folic acid-containing compound metabolic process

Organism: Candida albicans SC5314
Source: Gene Ontology annotations
Aspect: biological process
Evidence codes: IEA electronic annotation

The chemical reactions and pathways involving a folic acid-containing compound, i.e. any of a group of heterocyclic compounds based on the pteroic acid skeleton conjugated with one or more L-glutamic acid or L-glutamate units.

Genes annotated directly (1):
- FOL1 (trifunctional dihydropteroate synthetase/dihydrohydroxymethylpterin pyrophosphokinase/dihydroneopterin aldolase): acts upstream of or within, IEA

Further genes annotated to more specific terms (11):
CAALFM_C102020WA, CAALFM_C204380CA, CAALFM_C210460CA, CAALFM_C504720CA, CAALFM_C701280CA, DFR1, MET13, MIS11, MIS12, SHM1, SHM2

Identifier: GO:0006760
Synonyms: folate and derivative metabolic process; folate and derivative metabolism; folate-containing compound metabolic process; folate-containing compound metabolism; folic acid and derivative metabolic process; folic acid and derivative metabolism
Parent terms: is a modified amino acid metabolic process; is a pteridine-containing compound metabolic process
Child terms with annotated genes: folic acid-containing compound biosynthetic process (12); dihydrofolate metabolic process (1); tetrahydrofolate metabolic process (10); folic acid metabolic process (1); tetrahydrofolylpolyglutamate metabolic process (1)
